Phenotype: muscle cell of abdominal 2 ventral oblique muscle 5
Species: Drosophila melanogaster
Database: FlyBase phenotype annotations (phenotypic class, or the anatomical structure affected)
Description: Any muscle cell (FBbt:00005074) that is part of some abdominal 2 ventral oblique muscle 5 (FBbt:00058524).
Identifier: FBbt:00000706
Synonyms: A2 VO5 cell
Parent terms: is a muscle cell of ventral oblique muscle 5; part of abdominal 2 ventral oblique muscle 5

Genes whose perturbation gives this phenotype (2):
- LanA (Laminin A): LanA<9-32> (embryonic stage) PMID:7781902
- shakB (shaking B): shakB<11> PMID:10079511; shakB<2> PMID:10079511
